# response to copper ion (GO:0046688)

Organism: Rattus norvegicus
Source: miEAA, GO Annotations indirect mature

microRNAs (8):
rno-miR-1-3p, rno-miR-146a-5p, rno-miR-15b-5p, rno-miR-16-5p, rno-miR-181c-5p, rno-miR-221-5p, rno-miR-34a-5p, rno-miR-9a-5p
